Organism: Mus musculus
Source: Enrichr library ESCAPE (part 3 of 3)
Set type: gene sets from embryonic stem cell studies: binding targets, perturbation responses, interactions and screen hits
Resource: http://www.maayanlab.net/ESCAPE/

Down-regulated or lower, continued:
Krtap6-1, Gk, Mtx1, H4c8, Nlrp6, Wbp2nl, Hat1, Prrg4, Slc9a7, Sgsm2, Hirip3, Sh2d5, Mrm2, Lef1, Ino80, LOC637260, 1700013H16Rik, Acot10, 2610528J11Rik, Unc13a, Rcc1, Slc6a7, Msl2, Prrc2c, Pask,
Naa25, Asprv1, Ppargc1b, Tigar, C430039J16Rik, Cntnap2, Srm, Igkc, Wdr64, Acp5, Dnm1l, Mup20, Htr1b, Rad23a, BC023969, Mib2, Atp10d, Mkrn1, Platr25, G6pd2, Cldn7, Ak3, Tfdp2, Sall4, Cabs1,
EG665101, Sigmar1, Adrb3, Golm2, Kdm7a, Poc5, 9830144P21Rik, Apobec3, Meox2, Gpsm3, Akap1, Klf16, Artn, Tex30, Mettl18, Nopchap1, Syk, Defa3, Acp4, Zfp532, Ddx55, Socs7, Slc5a11, Cryge, Ngfr,
En1, A930017M01Rik, Pop1, Tdh, 4930579G24Rik, Ndufaf7, Kirrel2, Rpl18a, LOC433390, Ptpn3, Tmem121b, Phgdh, Cant1, Tars2, Cyp2j13, Poc1a, Ell2, Brms1, Shld2, Rrn3, Hes2, 1110032F04Rik, Cfap144, Ryr1, Cmklr2,
Cdk2ap1, Larp4b, Rgs16, 4930551E15Rik, Tpi-rs4, Dll4, Prlr, Pkm, Bst2, BC032203, BC018101, Pcdha3, Cfap77, Defa4, Snapc3, 9430069I07Rik, Samd9l, Klf9, Mthfd2, AU018797, Bex6, Esrp2, Dhodh, Cisd1, Fgf3,
Olig3, Fig4, Kdf1, Robo3, Tyms-ps, Dtd1, Tmem17, Tmt1a, Lcor, H1f5, B930099G20, Skil, Pax2, Targ1, Mlh3, Nlrp4c, Blnk, Trav13-5, Col13a1, TCTE3, Cdyl, Rmp24, Sp8, EG668730, Uprt,
Trim25, Ccdc112, Cckbr, Or8b57, Cenpk, Cacnb3, Irs4, Prpf4, LOC666849, 2210409E12Rik, Npr3, Myof, Trip4, n-THgtg5, Dtd2, Ccnb1, Actr2, Defa24, Tnfsf13os, Klhl7, Nol9, Styk1, Or2t49, Tmem200a, Glt1d1,
Helq, Tet2, Ddx49, Wscd1, Hnrnpul2, Pnma8a, Svopl, Matr3, H2-M5, G3bp2, Tdrd12, Syncrip, Lin28b, Crnkl1, Snhg7, Fiz1, Rad52, Ldoc1, Tcea1, Crispld1, Cd37, Prr15l, Sh2d1a, Runx1t1, Frg2f8,
Nr0b2, Otx2, Stmn3, Nptx2, Trmt10a, Ccpg1, Xrcc2, 9430037G07Rik, Eif4ebp1, Ldlrad2, Agxt, Zfp184, Gngt2, Hoxb7, LOC632882, Xrcc6, Epo, Epx, Slc7a3, Cidea, Wdr47, Foxn4, Defb30, Spry4, Timm9, Rplp2,
Cfap91, Mlana, Slc30a10, Hoxc4, Mrps31, Slc25a12, Gap43, D6Ertd160e, Itgb2, GM1291, Tsga10ip, Ndc1, Xlr3c, Slc1a3, Aunip, M6pr-ps, Atp5if1, Prps1, Acp7, Mylpf, Acadm, Plxdc1, Fhit, Tmem125, Kif13b,
Has1, Slc28a1, C130073F10Rik, 2810408I11Rik, Drc1, Ckmt1, Spata22, Naa16, Gm5989, 4930421P05Rik, Fam3d, Mettl2, Ppef2, Smpdl3b, Fam111a, Naa30, Krabd5, Uba1y, Stoml1, Cfap161, Gabrr1, G430095P16Rik, 4930405N21Rik, Mllt6, Zic5,
Tcp11x2, Nptxr, Rhox2b, Plbd1, Neurl3, Mrpl35, Snrpg, Svet1, Hormad1, D930048N14Rik, Vmn1r174, Alox5ap, Tasp1, Msrb2, Rerg, Kif20b, Traip, Eif1ad, Nr0b1, Polr1b, Gm5088, 2410137M14Rik, Trim30a, Mras, Nucleolin,
Bard1, Zfp65, Lig1, GM6396, Gm9796, Knop1, Eno3, Rhox4c, Slc38a3, Sema3c, Gbp8, Hsbp1l1, Zfp738, Adgrd1, Exoc3l, Rnf25, Dclk1, Dnajc6, Hmmr, Gemin4, Zbtb2, Dnal1, Gpr83, Nefl, Defa-rs2,
Zfp951, Raet1b, Crct1, Zfp677, Bnip3, Or10d1, Pcsk2, Pramel6, Rasal1, Fam169b, Dnah8, S100a7l2, Igkv4-77, Cdkl4, Ubash3a, Zbtb32, Fstl5, Fgf18, Padi6, Hsd17b12, Gm6117, Map2k6, Ube2v2, Vps13a, Unc45b,
Chchd6, Dnmt3b, CLCA4, Iqcg, Klhl8, A930012O16Rik, Zfp420, Cpne5, Ptdss2, Mapk8ip2, Trerf1, Or14a260, Rfx6, 4930503E14Rik, Fbxo43, Taf4b, Sgk3, 2610307P16Rik, Kcng1, Ccdc116, Chrna5, Erap1, Or5an6, Arl4a, Cyp11a1,
Mal2, Slc35f2, Ctrc, Alpk3, Med18, Syt5, Tmem54, Rfx2, Akr1c13, Chst7, Fbln1, Ecsit, Rd3, Usf1, Pak1, Mutyh, Ube3a, Plk5, Pot1b, Gast, Fam117a, Fbxw27, Chac1, AA987161, Padi3,
Prss8, Msantd3, Lpl, Atp13a3, Arhgap8, Btnl9, Bicdl2, Usp28, Alkal1, Pou3f1, Abtb3, Ubxn7, Man2c1os, Jmjd6, Slc44a4, Ercc8, Nuggc, Gm6640, Ahsg, Thbs3, LOC628205, LOC105246914, 4930453H23Rik, Soat2, Ido1,
Il1r2, Lgals12, Polr2i, 2410152P15Rik, Zfp125, Ifit1, 4930502C15Rik, Sec61g, Pknox1, Pcdhac1, A630034I12Rik, Il17rd, Zfp934, Elavl3, Cfap263, Or7e178, Irgm2, Sult1b1, Zswim1, Cfap221, Ralyl, Glipr1, Gm5124, Or5b21, Cstdc4,
Myef2, Aadac, Batf, Acot9, Prim1, Fank1, Lrr1, Chek1, Guca2b, Cyp2b10, EG630882, D10Ertd638e, Esam, Fzd5, Insc, Dlgap3, Them6, Tmc5, Cdh17, 1700108F19Rik, Ppil4, Cfc1, Cpb1, Nfx1, Slc22a7,
Tmc3, Celf4, Ern2, Grip2, 9030417H13Rik, Eif2s3x, Pla2g10, L3mbtl3, Fpgs, H2az1, Etaa1, Usp17lc, Miip, Usp50, Zscan10, Nfkbid, Lrrc27, Scamp4, Rbis, Casq1, Znhit3, 1700121N20Rik, Stip1, U2af1, Psme3,
GM7050, Slitrk5, Wdr73, Pym1, Cyp2f2, Grp, Kcnj3, Epha1, Gabpb1, Grb7, Rasip1, Flywch2, Prrt3, Lypd6, Irf1, Usp17la, Tfap4, Zfp566, Serpina3g, Adam19, Arl4d, Sema3a, Vwa3b, Prpf19, Tshb,
Cops7a, Jag1, Cyp2s1, Slc1a4, Gm6985, Ccdc25, Chil3, Adgrg1, Frmd7, Kcns3, Zc3h4, C79407, Lrtm2, Cfap100, Tmem79, Adar, 1700049E22Rik, Ccl21b, Atg4d, Rpusd2, Katnbl1, Lrrtm2, Defa1, Cdhr1, Xab2,
Vil1, Ccdc136, Gldc, Klf8, Wdr20rt, Eef1akmt1, Cimip5, Cep43, Mos, Ms4a10, Mthfd2l, Dnai7, Smim33, Ndc80, Pdgfa, Cyp2d13, A930024E05Rik, Ticam2, Tcra-J, Pnpt1, Rdm1, Aldoart2, Cfap299, Zbtb34, Cenpw,
Atp10a, 2310040G24Rik, Tbc1d23, Slfn4, Igkv4-61, Zfp953, Tfap2d, AU015791, Kng2, Pgap1, Pnma5, Chchd4, Pou5f1, Tsacc, Ovol1, Chd9, Cnot10, Pltp, Gm5086, Gm16410, Pecam1, A330023F24Rik, Acer1, BC024978, Nsun5,
Trav3-3, Awat2, Stk26, Zfp654, Nckap5, EG666591, Anpep, Gm525, Dgke, Triml1, Zfp568, Thop1, Gm16421, Cabp4, Ccne1, 2010013B24Rik, Afp, Pm20d2, Cyria, Etv4, Aldh1a2, Cdca7, Ehmt2, Zfp459, 4930449E01Rik,
Gart, Hsd17b14, Nfasc, Acsl5, Calhm5, Chmp4b, Pcdha4, Cd22, E130314M14Rik, Paqr7, I830134H01Rik, 1700027J07Rik, Myh13, Gpa33, Optn, H1f1, Irf8, LOC434608, Rhox4a, Gm9918, Lamtor2, Aplp1, Wdr46, Brsk1, Pinx1,
Rbm44, Eif3k, Pip4k2b, Col26a1, Tal1, Hpca, Pisd, Ct55, Dmkn, Frs3os, Il12rb1, C1qtnf2, Cdkl2, Rnd1, Gtf3a, TCRA-V8, BC021767, Khdc3, Bpifb4, Sox1, Ccdc110, Cdkn2c, Nipsnap1, Hvcn1, Arv1,
Lgals9, Kyat3, Itpka, 2010308F09Rik, Fam131c, E030030I06Rik, Kynu, Adam25, Tmed9, Utp15, Ipo7, Nodal, Nme1, Otx2os1, LOC73899, Tex26, Mup4, Sfrp4, 0610005C13Rik, Grhl3, Muc1, Timm8a1, Rims4, Kras, ODZ3,
Wdr12, 9430078K24Rik, Cwh43, Sned1, Fau, P2ry1, Mmp24, Oxsm, Abcb5, AI506816, Dnajc21, Egr1, Mtrf1, Psmb8, Zdhhc19, Tma16, Socs2, Adgrf5, Tnfrsf17, Prkca, Syce1, Cpne6, Zfp114, Bcl11a, Rasd2,
Rem2, Nhp2, Tmeff1, Fam185a, Cep55, Acot3, Cavin4, Fcnaos, Cnpy1, Capn6, Chchd10, Abo, Il7, Pwwp2b, Lix1, Vwa2, Chlsn, Sphkap, Gm5602, Prss46, Fgf21, Cripto, Dock2, H2bc15, Map7d3,
LOC100044193, Chrna9, Plcg2, Ash2l, Pfkp, Ms4a6d, Rps11, Tmprss11d, Radx, Vdac1, Aspa, Cbs, Syt14, Cenpo, Slc15a1, Alpl, Camk1d, Dnah14, Gnaz, Angptl4, Zfp518b, Ctu2, Mir670hg, Gsta3, Igf2bp1,
Saa3, Gm6754, Cylc1, Fcgrt, Tagap1, Ccno, 6030458C11Rik, Tmem126b, Rragd, Etfbkmt, Eipr1, Sypl2, Spp1, Or8c8, AF529169, Gins2, Rasgrp2, Rexo2, Higd1b, Fancd2, Clpp, Prcd, Eln, Ripply1, Tspan5,
Crhbp, Cysrt1, Umod, Ythdc2, Lsm7, Gadd45g, 4930426D05Rik, Abca4, LOC633716, Ppp2r5c, Rrp1b, 5830448L01Rik, Cenpn, Sesn2, Majin, Ptchd4, Gm3336, Hus1, Tmem38b, Gfod1, Tuba4a, AW011956, B3gnt3, Trp73, Aoc3,
Ms4a14, 1700020N01Rik, Ccdc85a, Bscl2, Tmed6, Hoxb5, Mri1, AW209491, Galnt3, Rmrp, 6720467L15RIK, 4930448N21Rik, Asb16, Dnaaf5, Cgnl1, Tssk6, 1700028E11Rik, Grhl2, Slc6a16, Eif2s1, Klf1, A830018L16Rik, Txlng, Ubap1l, Eif1ad15,
Ldlrad4, BC052688, 4930465K10Rik, Bmp6, Gm14403, Atl1, Patl2, Upk3bl, Nip7, Parp12, Vsig2, Rinl, Elavl4, LOC631151, Cfap53, Kcnq3, Cplx4, Nwd1, Msc, Inhbb, Nudt19, Cnksr3, Gbx2, Tgfbrap1, Irf4,
B930042K01Rik, Polr1e, Jarid2, Nrg2, Defa6, Retsat, Oas1a, BC055111, Kctd8, Pde4d, Mdfic, Ndrg2, Ltb, Trim36, Igkv4-57-1, Nrip3, G2e3, 4930550C14Rik, Gm16478, Nutf2, 4933412E12Rik, Pkp2, Hoxb8, Zfp820, 4930412F09Rik,
Cyp7b1, Coxfa4l2, Tom1, Lefty2, Fbxo36, Nefm, Tstd1, B3galt4, Gabrb3, Aqp9, Tle4, Sema6c, Slc38a5, Zfp846, BC028528, Ppm1j, Ccdc137, Lrriq1, Hpgd, Gm5501, Steap2, Gdf15, Ldb3, A630089N07Rik, Ccnb1ip1,
Zcchc12, 3110009E22RIK, Magohb, Cbln2, C330026H20Rik, Tmem245, Sall2, Rpp25, Myh3, Xtbd1, Sp5, Or7g18, Mep1b, Pfdn4, Pdgfc, Clps, Aff2, Ano2, Ushbp1, Cps1, Snora69, Klhl11, Cpne9, Ffar4, Triml2,
Lpar1, Slc7a7, Clca4a, Ca12, Rfng, Bcl6b, BC017612, Chek2, Ntpcr, Armc6, Adap1, Itm2a, Bcl2l15, Znhit1, Ang2, Hoxa11os, Nolc1, Hdhd5, Tacr1, Thoc5, E130202H07Rik, Mrpl50, Tex21, Dpp4, Zfp791,
Dnajc11, Ap1s2, Crb3, Or8b3, LOC676330, RP23-64F17.3, 4930546C10Rik, A730017L22Rik, Klk1b24, Brme1, CYPT9, D230017M19Rik, Il20ra, Igfals, H4c17, Klk1b26, LOC545174, Utf1, Platr7, Adgre5, Mybl2, Ube2u, Osm, H2ac23, Gsta1,
Neurod5, Ipmk, Acap1, T, Sox11, Lmtk2, Zfp273, Mreg, Ripk4, Slco4a1, Trim27, Mcm10, Fam162b, Slc25a32, Oas1h, Zcchc10, Rptn, Nrg4, Cd55b, Tnfsf11, 9230009I02Rik, Fthl17a, Gm11961, Fam50b, Hoxa10,
Cdhr18, Vcpkmt, Pfkl, Cd207, Itih6, Epop, Mrto4, Chic1, Nkain3, Or4c11c, RP23-331L12.8, Kif18a, Caln1, Cacng6, Mei4, Plcxd1, Plaur, Mtcl1, Cobl, Arl14ep, Tsix, 2210016L21Rik, Abl2, Nasp, Comtd1,
AB010352, Rnf113a1, Eif2b3, Tm9sf5, Igkv4-69, Igsf1, H1f6, Rnf138, Pigl, Hal, Xlr4b, AF366264, Spic, Serpinb6c, Nat10, Capsl, Serpini1, Kcnip2, Xlr5c, Ptcd2, Rhox10, Lratd1, SIP1, Enpp3, Phb1, Naip5,
Fbxo17, Cnga3, Ing5, Smim10l2a, Palb2, Fry, Or8d4, Ccnd1, Ube2dnl1, Ggt1, A830035A12Rik, Cd79b, Zfp207, Vwa5a, Hgh1, Abi3, Arhgef18, Nlrp9b, Haus2, Dbmc1, BC065403, Spta1, Mtf2, Slc22a20, Krt75,
Sec14l4, BC085271, Rex2, Slc25a41, Sycp1-ps1, Rmnd5b, Phf11d, Gpatch2, Nlrp4f, Mthfd1, Grin2d, Fgfbp1, Zfp946, Unkl, Mettl5, Psmd9, Cfap52, H2ac13, Syt10, Gm11346, Enah, Tdpoz4, Slc3a2, Tert, Saa2,
Pcgf6, Bspry, Slc51a, Ttll13, Sdcbp2, Grifin, EG666826, Fbxo15, 1700019A02Rik, LOC432830, 1700018B24Rik, Lypla1, Accsl, Eme1, Zfp52, Gm6189, Gpatch4, Trim2, Gm904, Il13ra1, Cdc42ep3, Myl4, Fancl, Cyp3a13, Polr1a,
Slc9b2, LOC626904, C230088H06Rik, Morc2b, Shisa3, Tmem201, Acsbg2, Tfeb, Tic1, Vegfc, Rrs1, Btbd9, Pcdh17, Senp3, Fam162a, A930015D03Rik, Ldha, Myo18b, Hoxd13, GM5328, LOC665276, Gm4924, Ift70a1, Mettl8, Tac2,
Ifi47, Ephx2, Arhgef9, Wif1, LOC634088, Bacc1, L1td1, Ttpa, Trim43b, Tdpoz2, H4c3, Npcd, A230045G11Rik, Klk1b5, Tzmp1, H4c14, Klk1b7-ps, Mmd2, Prelid2, Gpn1, LOC432596, Ubr7, Pdzd4, Fzd10, Mptx1,
Surf6, Ldhc, Bmerb1, Galnt6, Six1, Rragb, Pus3, 2900026A02Rik, Dars2, D4Ertd639e, Cldn6, Rad51ap1, Alox15, Bola2, Ifitm1, Gng3, C130063K03Rik, Gpr171, Mrpl19, Jam2, Vcan, Zc3h8, Ang, Crisp1, Apom,
Zfp428, Mrpl12, Vpreb3, Dcstamp, Cyp4f14, 1700049E17Rik1, Vrtn, Sh3rf2, EG667179, Nsg2, Pla2g4f, Zfp786, Gm6658, Myh8, RP23-330D3.5, Gabra4, Zfp935, Mrps5, Rxfp1, Dmac1, Epha2, Pphln1, Cdk5r2, Trim54, Zfp689,
Pfn4, Them4, Il10, Dcn, Hells, 2610318N02Rik, Gan, 4930455B14Rik, Cga, Rnase12, Hikeshi, Caps2, 9430085M18Rik, Lsm14b, Npy4r, Ntn1, Ppp1r13l, Lrrc3b, C8a, Zfp985, Arhgef3, Lhx8, Ceacam20, Foxd3, Sf3b3,
Rbm14, Galntl5, Lasp1, Zfp146, Noc3l, Csrnp1, Castor1, Scarf1, Igkv4-90, Nlrc4, Klk1b3, Psmb9, 1810012K08Rik, Ndufb11b, Ano9, Prrg1, Trim43a, Tasor, Zfp933, Pax7, 9430038I01Rik, EG245436, Lrrk2, Rmdn2, Ppat,
Alg3, Bbof1, 1700057H21Rik, Fam184b, Gm16489, Inhbe, Pipox, Ackr5, Sftpd, Or6c216, Scnn1g, Nr1d1, Or12d2, Ctxn3, Rbm34, Eed, Fgf10, Spock2, Ctu1, Klra7, Ddx10, Odc1, Lim2, Fkbp5, Ccdc194,
Pycard, Prss50, Vmn1r239-ps, Kis2, Trub1, Fthl17f, Polr3a, Kcnj9, Tmem69, Upp1, Gm7160, H1f4, Lonp1, Prodh2, Ca3, Crxos, Ctss, Pard6g, Hc, Zfp59, Mindy4, Rhox13, Akr1c18, Lrfn1, Glrx,
Sap30, Platr21, A330094K24Rik, Alms1, Etv2, Ckap4, B3gnt5, Sult1c2, Insm1, Calb2, Rps6kl1, Ptprj, Rpf2, Bysl, Btla, Igtp, Rps2, Slc25a35, Mrpl18, 4930519F16Rik, Xlr5a, Gpr160, Akr1b1, A630001G21Rik, 2610021A01Rik,
Rpl10a, Chtf8, Rab27a, Kcnu1, H2-M3, Esrrb, Ppp1r1a, Catsperz, Kcns2, Esco2, Nkx2-6, Ndufaf3, Lrriq4, Ccdc86, Zfp454, Mrpl51, Trh, Plcb4, Gsdma, Fgf5, Zic3, Cyp2b9, Parp8, Ebf4, Mettl17,
Pcnx4, Ssmem1, Alg11, Intu, Phox2a, Suclg2, Arhgef15, Aim2, 4930568B11Rik, Zbtb6, Resf1, B3gat2, Calml4, Mir205hg, Ppp1r9b, C430042M11Rik, Clcnkb, Dcdc5, Abcb11, Col14a1, Sycp1, Vmn2r-ps105, Rbpms2, AA388235, L3mbtl2,
Snrpf, Pbdc1, Pten, Dpy30, Pkib, Camkmt, Igfbp2, Zfp42, Tnfrsf22, Mbnl3, Trim46, Slc1a5, Tmprss12, Ryr2, Nup205, Aurkc, Eddm13, Cysltr2, BC055324, Degs1, Zfp317, Faap24, Krtap6-5, Dtwd1, Sp4,
5033426E14Rik, Cwf19l2, Desi2, Gcm2, Gm6522, Trps1, Pramel31, Fetub, Prune2, Rad50, Bcorl1, Styxl2, Atrx, Epha7, Mmp25, Chmp4c, Abcc12, Orc2, Nup160, Pla2g1b, C330004P14Rik, Ssxb1, Hrmt1l2-rs, Slc5a4b, Gm5533,
Fgf20, Nipal3, Mmp16, Qser1, Arrdc3, Tyrobp, Rsph14, Hoxb1, Ubxn2b, 4933404O12Rik, Luc7l, Tacr2, Slc23a2, 4831426I19RIK, Bag4, Dnaaf4, Zfp729a, Slx1b, Yrdc, Slc40a1, Prss42, Papolb, Dio3, Zfp33b, Prss41,
Skor1, Igkv1-135, Fst, Apol6, Prss22, Cars2, Telo2, Slc39a8, Kbtbd8, Myl3, Fthl17e, Wapl, Dock11, Adamts14, Nfatc4, Wdr31, Ctxnd2, 4932412D23Rik, Metap1, Kdm3a, Pax8, D16Ertd472e, Samhd1, Zscan4c, Lypd6b,
Clvs2, Fxyd4, BC027344, Slc6a15, Fam25a, Atp1a4, Oprk1, Camkv, Il17d, C77370, Dnmt3bos, Cfap57, Rnf213, Klf2, Slc6a1, Rsph6a, Mmel1, Ube2q2l, Hes6, Nfu1, Zbbx, Qtrt2, Rab19, Folr1, Fcgr2b,
Esp6, Dmtn, Aloxe3, Trappc13, Ipo11, Ddx41, Timm10, Vmn1r53, Dock6, Adipoq, Meox1, Vmn2r123, Ltv1, Loricrin, Aass, Gm6578, 4933433G19Rik, Cpvl, Sytl1, Ska1, Rsph1, Lyar, Snca, Gm20559, 4930550L05Rik, Jph4,
Cd74, Trmt5, Myc, Zfp979, D5Ertd605e, Atp13a4, Kif12, Calca, Erich2, Rnf141, Xdh, Adhfe1, Slc20a1, Zbtb11, Mrc1, 4930509E16Rik, Sfrp2, Exo1, Tsx, Tm4sf5, Calcb, Tedc1, Gm8016, Ifng, Cyp4x1,
Lrrc2, Mcf2, Phf5a, Coro1a, Fgf15, 1810014B01Rik, 2210418O10Rik, Spint5, Mphosph10, MSZF81, 1500009L16Rik, Slc38a2, Cd2, Spag1, Zfp296, Rbmxl2, Tbc1d1, Pold3, Drg2, Cd55, Ydjc, Xpo4, Atf7ip2, Pvt1, Gm7932,
Liat1, Rbbp9, Neurod1, Mir17hg, Ppp1r27, Gas2l2, Mfap3l, Fastkd5, Prkrip1, Ddx11, BC030867, Ambra1, H60a, Rlig1, Sh3gl2, Arhgap9, Pou4f3, Epcam, Gbp2, Stk17b, Cyp2b23, Dpp6, Zwilch, Fgd2, Ctsw,
Lin7b, Foxp1, Serpinb9, BC049349, Cox7b2, Hmces, Snta1, 4930533B18Rik, Gimap9, Rpl13-ps5, Gtpbp1, Naa10, Cyyr1, Fam170a, Atg9b, Ebf1, Capn3, Frmd4b, Zfp493, Htr5b, Resp18, Glb1, Irak1bp1, Psmd13, H3f3b,
V1RA3, Ptgis, Eras, Lrguk, 9430041J12Rik, Prlhr, Rps8, Kcnk4, Nphs1, Ltb4r1, 4833422M21Rik, Krt14, Zfp57, Reg1, Gli1, Snx11, 1700017M07Rik, Fam240a, Ptpn7, Nlrp14, Eef1a2, Vgf, H4c1, Gm7247, Oxct1,
Dipk2a, Gk5, Or2ag2b, Cbr3, Ttk, Fam228b, Gm550, Atp4a, Srfbp1, Ifi30, Gpha2, 1700018B08Rik, Trav7d-6, Ttl, 4930453N24Rik, Exosc1, Gabbr1, Sox15, Rarg, Acp6, Ppif, Foxk1, Ttn, Nutf2-ps1, Krtcap3,
C330004N01Rik, Lefty1, D430020J02Rik, Tbc1d9, Ifi35, Dok2, Atoh1, Cth, Cytip, H3c1, Pcsk4, Ppp1r9a, Kdm4c, Fkbp11, Mkrn1-ps1, Scgn, Esrp1, BC002059, Ptch2, Zfp473, Srpk1, Parpbp, Hlf, Ppp2r3c, Cacybp,
Tafa4, Srl, Cldn5, Cd68, Aspscr1, Ark2n, Mapk10, 4930591A17Rik, Zfp626, Ddx23, Grpel2, E330020D12Rik, Slc19a1, Ube2dnl2, Prss44, Ankrd24, Sugt1, Grm6, Gng2, Ube2s, Asxl2, Clstn3, Cdc25a, Abcg1, Psors1c2,
Myrfl, Xlr, Nos1, Fbxo11, H4c2, Ccdc121, Rybp, Cidec, Csta1, Ctse, Or6c5c, Stmn2, Tango6, Otop1, Mrps34, Fezf1, Tmem191, Dmrt1, Pmm1, Gm4856, Itgal, Cfap206, Myh4, Doc2a, Tcf15,
Akap19, Ppfia3, Tcea2, Rassf9, Trim6, Akr1c21, Sun1, Rbfa, Pdss1, Dgat2, Amz1, Deptor, Slc27a2, Gtpbp6, Lonrf3, Slc25a40, Fbxo47, Nle1, Nlrp9c, Pdzd2, Ocel1, Egfl6, Ebna1bp2, Foxr2, Gtpbp4,
Clnk, Npy, Rps23rg1, Hoxb13, Rec114, Fam236e, Surf2, 1810007D17Rik, Cd80, Itgae, Zfp597, Calr3, Rps6ka5, Sclt1, Igkv4-63, Gli2, 1700024G13Rik, Nr5a2, Sting1, Jph1, Abca13, Slc7a8, Gnat2, L2hgdh, Adam22,
Sis, Ubiad1, Abca6, Neb, Fut9, Pcgf2, Pisrt1, Ank2, Serpinb6d, Lrrn2, Dcun1d4, Pfdn6, Diras2, Oas1b, Nsun2, Dnajb6, Dcaf12l1, Cdk6, Rbmx2, Tbc1d10c, Dtl, Zfp54, Gm5820, Cmpk2, Zfp850,
Tnnc2, Slc5a5, Usp26, Avpr1a, Arl2, Oas1g, Tex9, 4931414P19Rik, Fsip1, Atcay, 2310011J03Rik, Rpl38, Spmip4, Pla2g3, Trim12c, 4930515G16Rik, Ddx56, Gabra3, Rrp12, Riok2, Nufip2, Nefh, Elac2, Phc1, Gm5301,
Taf1a, Myh6, Gsta2, Cd96, 2500002B13Rik, Mpv17l, Spats1

Gene set: SOX9-19796622
Study: PMID:19796622
